Cul2-RING ubiquitin ligase complex (GO:0031462)
Mus musculus, miEAA, GO Annotations indirect mature

microRNAs (51):
mmu-let-7b-5p, mmu-miR-10a-5p, mmu-miR-10b-5p, mmu-miR-1197-3p, mmu-miR-129-5p, mmu-miR-132-3p, mmu-miR-136-5p, mmu-miR-143-3p, mmu-miR-149-5p, mmu-miR-15a-5p, mmu-miR-181a-5p, mmu-miR-1896, mmu-miR-1929-5p, mmu-miR-1969, mmu-miR-19b-3p, mmu-miR-201-5p, mmu-miR-212-3p, mmu-miR-24-3p, mmu-miR-26a-5p, mmu-miR-297a-5p, mmu-miR-3064-5p, mmu-miR-3085-3p, mmu-miR-3087-3p, mmu-miR-3097-3p, mmu-miR-30e-5p,
mmu-miR-324-3p, mmu-miR-329-3p, mmu-miR-335-3p, mmu-miR-339-5p, mmu-miR-344d-3p, mmu-miR-344e-3p, mmu-miR-3470b, mmu-miR-3473c, mmu-miR-3473d, mmu-miR-34b-5p, mmu-miR-362-3p, mmu-miR-369-3p, mmu-miR-374b-5p, mmu-miR-410-3p, mmu-miR-425-5p, mmu-miR-490-5p, mmu-miR-5119, mmu-miR-541-5p, mmu-miR-674-5p, mmu-miR-684, mmu-miR-717, mmu-miR-743a-3p, mmu-miR-743b-3p, mmu-miR-7b-5p, mmu-miR-880-3p,
mmu-miR-9-5p
